Compound: TRANYLCYPROMINE
Species: Homo sapiens
Database: Probes & Drugs

Targets (29):
- CYP2C9 (cytochrome P450 family 2 subfamily C member 9): biochemical pActivity 4.4
- CYP2D6 (cytochrome P450 family 2 subfamily D member 6 (gene/pseudogene)): biochemical pActivity 4.5
- DRD3 (dopamine receptor D3): biochemical pActivity 4.73
- SIGMAR1 (sigma receptor chaperone 1): biochemical pActivity 5.75
- CHRM1 (cholinergic receptor muscarinic 1): biochemical pActivity 4.75
- DRD2 (dopamine receptor D2): biochemical pActivity 4.23
- RCOR1 (REST corepressor 1): biochemical pActivity 4.68
- CYP2C19 (cytochrome P450 family 2 subfamily C member 19): biochemical pActivity 5.22
- RCOR3 (REST corepressor 3): biochemical pActivity 4.05
- TMEM97 (transmembrane protein 97): biochemical pActivity 5.21
- HSD17B10 (hydroxysteroid 17-beta dehydrogenase 10): biochemical pActivity 5.3
- CYP2B6 (cytochrome P450 family 2 subfamily B member 6): biochemical pActivity 5.21
- ADRA2A (adrenoceptor alpha 2A): biochemical pActivity 6.08
- HTR1A (5-hydroxytryptamine receptor 1A): biochemical pActivity 6.25
- KDM1A (lysine demethylase 1A): biochemical pActivity 4.6; cellular pActivity 4.27
- MAOA (monoamine oxidase A): biochemical pActivity 5.4; cellular pActivity 6.34
- CYP2A13 (cytochrome P450 family 2 subfamily A member 13): biochemical pActivity 5.42
- KCNH2 (potassium voltage-gated channel subfamily H member 2): biochemical pActivity 4.54
- HTR2C (5-hydroxytryptamine receptor 2C): cellular pActivity 5.57
- CYP1A2 (cytochrome P450 family 1 subfamily A member 2): biochemical pActivity 4.8
- ADRA1A (adrenoceptor alpha 1A): cellular pActivity 5.18
- PRSS1 (serine protease 1): biochemical pActivity 4.88
- SLC6A2 (solute carrier family 6 member 2): biochemical pActivity 5.3
- SLC18A2 (solute carrier family 18 member A2): biochemical pActivity 5.66
- MAOB (monoamine oxidase B): biochemical pActivity 5.34; cellular pActivity 5.62
- SLC6A3 (solute carrier family 6 member 3): biochemical pActivity 4.96
- CYP8B1 (cytochrome P450 family 8 subfamily B member 1): biochemical pActivity 5.11
- CYP2A6 (cytochrome P450 family 2 subfamily A member 6): biochemical pActivity 6.45
- CYP3A4 (cytochrome P450 family 3 subfamily A member 4): biochemical pActivity 5.1
